Gene set: hsa-miR-1260
Species: Homo sapiens
Database: Harmonizome dataset TargetScan Predicted Conserved microRNA Targets
Description: microRNA 1260a. microRNAs (miRNAs) are short (20-24 nt) non-coding RNAs that are involved in post-transcriptional regulation of gene expression in multicellular organisms by affecting both the stability and translation of mRNAs. miRNAs are transcribed by RNA polymerase II as part of capped and polyadenylated primary transcripts (pri-miRNAs) that can be either protein-coding or non-coding. The primary transcript is cleaved by the Drosha ribonuclease III enzyme to produce an approximately 70-nt stem-loop precursor miRNA (pre-miRNA), which is further cleaved by the cytoplasmic Dicer ribonuclease to generate the mature miRNA and antisense miRNA star (miRNA*) products. The mature miRNA is incorporated into a RNA-induced silencing complex (RISC), which recognizes target mRNAs through imperfect base pairing with the miRNA and most commonly results in translational inhibition or destabilization of the target mRNA. The RefSeq represents the predicted microRNA stem-loop. [provided by RefSeq, Sep 2009] (NCBI Entrez Gene Database, 100302236)
Link: http://www.targetscan.org/cgi-bin/targetscan/vert_70/targetscan.cgi?mirg=hsa-miR-1260
Set type: microRNA
Association: target gene-microRNA associations predicted using conserved miRNA seed sequences
Measurement: association by computational motif search

Genes (291):
ZBTB6, CSNK2B, TARDBP, OTX1, SLC30A5, CAP1, SEMA3A, ATF6B, MSTO1, NT5C2, TDRD9, AK2, PGM5, ZNF629, PPP1R8, CD8A, KMT2B, VAMP1, CYTIP, CSRNP2, TAOK2, GJA5, GDI1, PTBP2, PRDM4,
IL36RN, UNC13C, PLCXD3, POGZ, HM13, ERG28, SLA2, LHFPL1, TAF5L, WNT10B, PYM1, EMX1, TLCD2, PTPRU, GPKOW, RNF41, HMX2, FAM228A, POU3F1, FGF12, CNKSR2, DNAJB1, RNF146, DENND1A, CDK17,
BORCS6, ZBTB46, CCDC93, DBN1, LIMD2, PLEK, KNCN, ZHX2, KCNIP1, SLC16A3, FOXM1, TSC22D2, ASH1L, XPR1, LARP1B, RNF121, ABTB3, ELK1, RPS6KA3, XKR6, PTPN11, LINC01600, CHRM1, TMEM178B, ETS2,
SBNO1, NCOR2, SUFU, KLHDC7A, SP6, WDR82, U2SURP, MYORG, LRRTM4, HOXB5, RELT, RACGAP1, SCD, CDC42BPA, CC2D1B, RSRP1, SORT1, GNPNAT1, VPS4A, GDNF, CALU, SHE, PHETA2, TSPOAP1, FAM120C,
TIMM17A, SH3BP5, N4BP3, GLP1R, LHX1, SRGAP3, MED13L, CCDC117, RTL6, STMN4, AMBRA1, PRCD, PTGFRN, UBTF, ETV1, LAMC2, WTAP, UBE2E1, DLG2, ATP2B1, SURF4, GAB2, JPH2, NUMA1, CCR5,
MMP16, ZNF48, FXR1, RNF123, HES7, TAF15, ZFHX2, NEXMIF, RXFP3, ASIC2, RAB42, APBB2, ZNF740, C6orf132, WWC3, FZD4, KDM4A, NRXN2, ETS1, AP3M1, ZNF781, SUPT4H1, ATP8B1, ZNF260, KPNA6,
MGLL, BBC3, PIP5K1A, ZNF559, CENPP, SEMA4F, CLMN, BSDC1, ERLIN1, SMOC1, ZNF780B, HOXB9, FAM110D, ZNF814, ZNF594, CUL2, EFNB1, CRKL, DHRS7B, ST3GAL3, TSC22D4, PDXK, PER1, PRKACA, SYT7,
ARL3, COL1A1, HAS3, RTL10, DPYSL3, ZNF541, ZNF844, SLC38A12, KLHL24, FXR2, GATAD2B, ZNF428, ZNF763, KCTD12, DUSP16, DCLK1, TBX4, SREBF2, SLA, SLC31A1, DCAF7, TFB1M, LHFPL4, MAPRE2, TOR1AIP2,
CD83, TCF20, HOXC10, NPAS4, TNPO3, SRRM2, AGPS, GREM2, PI4KB, PIGK, SCRN1, AFF3, RXRA, KDM6B, KMT2D, AGO1, PTPN3, RBMS2, GRB2, SMARCD1, MMP15, ZNF385A, DIXDC1, RND2, SFN,
ANP32A, SYNM, LRRC55, SESTD1, IGF2BP1, ENAH, ILF3, CDK16, GAB1, ELAVL3, SMYD4, DDX27, USP27X, PRKCA, PHF21A, FASN, STAG2, ATXN7L3, SRSF1, IPPK, FBXL19, NEUROG2, RAPGEFL1, PGP, STK35,
DCBLD2, INO80D, TAL1, B3GALNT2, AFF4, COLGALT2, GPR173, HS2ST1, MYO5B, OPA3, PIANP, HOXB13, ELL2, NAV1, RAP2B, MIR1915HG, ELK4, SIK2, WIZ, DCAF11, CNOT6L, MLLT6, GJB4, NFIB, FLT1,
ANTXR2, LPGAT1, PLXNA1, CUX1, BTRC, MEX3A, VANGL1, SF3B3, ZFP3, SOX12, NFIX, NPTX1, CCDC97, TNRC6B, GABRA4, MXD4
